preribosome, large subunit precursor (GO:0030687)
Saccharomyces cerevisiae, YeastEnrichr library GO Cellular Component 2018

Set type: genes annotated to a Gene Ontology cellular component

Genes (88):
AFG2, ARB1, ARX1, BRX1, BUD20, CAF4, CGR1, CIC1, CRM1, DBP10, DBP3, DBP5, DBP6, DRS1, EBP2, ECM1, ERB1, FUN12, HAS1, IPI1, JJJ1, LAS1, LOC1, MAK16, MAK21,
MEX67, MRT4, NEW1, NIP7, NMD3, NOC2, NOC3, NOG1, NOG2, NOP12, NOP15, NOP16, NOP2, NOP4, NOP6, NOP7, NSA1, NSA2, NUG1, PUF6, REA1, REH1, REI1, RIX7, RLI1,
RLP24, RLP7, RPF1, RPF2, RPL12B, RPL14B, RPL17A, RPL17B, RPL19B, RPL1B, RPL25, RPL27B, RPL28, RPL2A, RPL3, RPL34A, RPL35A, RPL35B, RPL37A, RPL37B, RPL7A, RPP0, RRP1, RRP15, RRP8,
RRS1, RSA3, SDO1, SPB1, SPB4, SQS1, SQT1, SSF1, SSF2, TIF6, YBL028C, YTM1, YVH1
